Organism: Bos taurus
Source: Gene Ontology annotations
Aspect: molecular function
Evidence codes: IEA electronic annotation

Genes annotated directly (1):
- GRHL2 (grainyhead like transcription factor 2): enables, IEA

Further genes annotated to more specific terms (5):
NCOA2, RXRA, VAX1, VAX2, ZC3H8

GO term: intronic transcription regulatory region sequence-specific DNA binding
Binding to an intronic DNA sequence that regulates the transcription of the transcript it is contained within.
Identifier: GO:0001161
Parent terms: is a transcription cis-regulatory region binding
Child terms with annotated genes: RNA polymerase II intronic transcription regulatory region sequence-specific DNA binding (5)
